# histone H3K9 deacetylase activity, NAD-dependent

Organism: Gallus gallus
Source: Gene Ontology annotations
Aspect: molecular function
Evidence codes: IBA biological aspect of ancestor; IEA electronic annotation

Catalysis of the reaction: histone H3 N6-acetyl-L-lysine (position 9) + NAD+ + H2O = histone H3 L-lysine (position 9) + 2''-O-acetyl-ADP-D-ribose + nicotinamide. This reaction transfers an acetyl group attached to a lysine residue in H3K9 to NAD, producing nicotinamide.

Genes annotated directly (1):
- SIRT1 (sirtuin 1): enables, IBA; IEA

Identifier: GO:0046969
Synonyms: NAD-dependent H3-K9 histone deacetylase activity; NAD-dependent histone deacetylase activity (H3-K9 specific); NAD-dependent histone H3K9 deacetylase activity
Parent terms: is a histone deacetylase activity, NAD-dependent; is a histone H3K deacetylase activity
